Organism: Caenorhabditis elegans
Source: WormEnrichr library Coexpression Predicted GO Molecular Function 2018
Set type: genes predicted for the term from their co-expression with genes already linked to it

Genes (11):
asd-1, cyb-1, dscc-1, dsh-2, jmjd-2, lag-1, lex-1, pcn-1, pig-1, tba-1, zen-4

Gene list: ubiquitin-protein transferase activity (GO:0004842)
